Organism: Saccharomyces cerevisiae S288C
Source: Alliance of Genome Resources disease annotations
Evidence codes: IEA electronic annotation

Associated genes (1):
- RNH1 (RNA-DNA hybrid ribonuclease): implicated via orthology, IEA based on RNASEH1 (Hsa)

Disease: autosomal recessive progressive external ophthalmoplegia with mitochondrial DNA deletions 2
A chronic progressive external ophthalmoplegia characterized by adult onset of progressive external ophthalmoplegia, exercise intolerance, muscle weakness, and signs and symptoms of spinocerebellar ataxia that has material basis in homozygous or compound heterozygous mutation in the RNASEH1 gene on chromosome 2p25.3.
Identifier: DOID:0111515
Synonyms: adult-onset chronic progressive external ophthalmoplegia with mitochondrial myopathy; adult-onset CPEO with mitochondrial myopathy; autosomal recessive progressive external ophthalmoplegia 2; PEOB2; RNASEH1-RELATED CONDITION
Parent terms: is a Progressive External Ophthalmoplegia with Mitochondrial DNA Deletions, Autosomal Recessive
